Gene list: TG(18:2(9Z,12Z)/22:5(4Z,7Z,10Z,13Z,16Z)/18:3(6Z,9Z,12Z))
Species: Homo sapiens
Database: Harmonizome dataset HMDB Metabolites of Enzymes
Link: http://www.hmdb.ca/metabolites/HMDB52727
Set type: metabolite
Association: protein-metabolite associations by manual literature curation
Measurement: association by literature curation

Genes (34):
APOA1, APOA4, APOA5, APOB, APOC3, APOE, CD36, CEL, CES1, CETP, CPT1A, CPT1B, CPT2, DGAT1, DGAT2, LIPA, LIPC, LIPE, LIPF, LIPG, LPL, MGLL, MOGAT1, MOGAT2, MOGAT3,
MTTP, P4HB, PLB1, PNLIP, PNLIPRP1, PNLIPRP2, PNPLA3, PNPLA4, SLC27A1
